transmembrane-ephrin receptor activity
Homo sapiens, Gene Ontology annotations

Combining with a transmembrane ephrin to initiate a change in cell activity.

Identifier: GO:0005005
Synonyms: transmembrane-Eph receptor activity
Parent terms: is a ephrin receptor activity
Aspect: molecular function
Evidence codes: IBA biological aspect of ancestor; IDA direct assay; IEA electronic annotation; ISS sequence or structural similarity; NAS non-traceable author statement; TAS traceable author statement

Genes annotated directly (9):
- EFNA3 (ephrin A3): enables, TAS PMID:8660976
- EFNA4 (ephrin A4): enables, TAS PMID:8660976
- EFNB3 (ephrin B3): enables, TAS PMID:9126477
- EPHA1 (EPH receptor A1): enables, IDA PMID:19118217; IEA
- EPHA10 (EPH receptor A10): enables, IDA PMID:15777695; IBA
- EPHA4 (EPH receptor A4): enables, ISS; IBA; IEA
- EPHA5 (EPH receptor A5): enables, NAS PMID:7898931; IBA
- EPHB1 (EPH receptor B1): enables, IDA PMID:18034775; IBA
- EPHB2 (EPH receptor B2): enables, TAS PMID:8589679; ISS; IBA; IEA

Genes annotated directly: enables, IBA (6):
EPHA3, EPHA6, EPHA7, EPHA8, EPHB3, EPHB6
